# ZNF195 (zinc finger protein 195)

Organism: Homo sapiens
Source: ChIP-Atlas target genes
Method: ChIP-seq peaks within 1 kb of the transcription start site, averaged over public experiments; at most 1,000 genes are listed

Genes ranked by mean peak score (64):
- CYP4F11 (cytochrome P450 family 4 subfamily F member 11)
- TEX19 (testis expressed 19)
- VWA7 (von Willebrand factor A domain containing 7)
- CASC3 (CASC3 exon junction complex subunit)
- STAT6 (signal transducer and activator of transcription 6)
- COL6A1 (collagen type VI alpha 1 chain)
- YJU2 (YJU2 splicing factor homolog)
- FOXS1 (forkhead box S1)
- ZNF260 (zinc finger protein 260)
- IFI44L (interferon induced protein 44 like)
- ZNF383 (zinc finger protein 383)
- PIPOX (pipecolic acid and sarcosine oxidase)
- ZNF566 (zinc finger protein 566)
- SOAT1 (sterol O-acyltransferase 1)
- GAGE8 (G antigen 8)
- GAGE2E (G antigen 2E)
- GAGE2D (G antigen 2D)
- GAGE13 (G antigen 13)
- HERC5 (HECT and RLD domain containing E3 ubiquitin protein ligase 5)
- SKAP2 (src kinase associated phosphoprotein 2)
- ARSA (arylsulfatase A)
- USP17L5 (ubiquitin specific peptidase 17 like family member 5)
- USP17L30 (ubiquitin specific peptidase 17 like family member 30)
- USP17L29 (ubiquitin specific peptidase 17 like family member 29)
- USP17L28 (ubiquitin specific peptidase 17 like family member 28)
- USP17L27 (ubiquitin specific peptidase 17 like family member 27)
- USP17L26 (ubiquitin specific peptidase 17 like family member 26)
- USP17L25 (ubiquitin specific peptidase 17 like family member 25)
- USP17L24 (ubiquitin specific peptidase 17 like family member 24)
- ZNF565 (zinc finger protein 565)
- ZNF146 (zinc finger protein 146)
- POLR2J3 (RNA polymerase II subunit J3)
- ECE1 (endothelin converting enzyme 1)
- CHRNA7 (cholinergic receptor nicotinic alpha 7 subunit)
- RASD2 (RASD family member 2)
- SPRING1 (SREBF pathway regulator in golgi 1)
- RNFT2 (ring finger protein, transmembrane 2)
- CATSPERG (catsper channel auxiliary subunit gamma)
- ATXN7L2 (ataxin 7 like 2)
- TNFRSF8 (TNF receptor superfamily member 8)
- NRSN2 (neurensin 2)
- YBX3 (Y-box binding protein 3)
- ERRFI1 (ERBB receptor feedback inhibitor 1)
- PLK5 (polo like kinase 5 (inactive))
- RAB7B (RAB7B, member RAS oncogene family)
- CD300A (CD300a molecule)
- IFNAR1 (interferon alpha and beta receptor subunit 1)
- TNFSF9 (TNF superfamily member 9)
- PCSK1N (proprotein convertase subtilisin/kexin type 1 inhibitor)
- CCDC187 (coiled-coil domain containing 187)
- GAGE2C (G antigen 2C)
- GAGE2B (G antigen 2B)
- GAGE2A (G antigen 2A)
- PTPRU (protein tyrosine phosphatase receptor type U)
- ASGR2 (asialoglycoprotein receptor 2)
- ZNF773 (zinc finger protein 773)
- PRLH (prolactin releasing hormone)
- TBXA2R (thromboxane A2 receptor)
- OPN4 (opsin 4)
- DPF1 (double PHD fingers 1)
- TMEM98 (transmembrane protein 98)
- PLPPR2 (phospholipid phosphatase related 2)
- USP17L15 (ubiquitin specific peptidase 17 like family member 15)
- UBE2QL1 (ubiquitin conjugating enzyme E2 QL1)
